# response to sucrose

Organism: Homo sapiens
Source: Gene Ontology annotations
Aspect: biological process
Evidence codes: IEA electronic annotation

Any process that results in a change in state or activity of a cell or an organism (in terms of movement, secretion, enzyme production, gene expression, etc.) as a result of a sucrose stimulus.

Genes annotated directly (3):
- PNPLA3 (patatin like domain 3, 1-acylglycerol-3-phosphate O-acyltransferase): involved in, IEA
- OXT (oxytocin/neurophysin I prepropeptide): involved in, IEA
- GRIA1 (glutamate ionotropic receptor AMPA type subunit 1): involved in, IEA

Further genes annotated to more specific terms (1):
- CALCRL (calcitonin receptor like receptor)

Identifier: GO:0009744
Synonyms: response to sucrose stimulus
Parent terms: is a response to disaccharide
Child terms with annotated genes: cellular response to sucrose stimulus (1)
